# MECOM-AS1

Organism: Homo sapiens
Source: Enrichr library lncHUB lncRNA Co-Expression
Set type: genes whose expression correlates most with the named gene across public RNA-seq samples
Resource: https://amp.pharm.mssm.edu/lnchub/

Genes (100):
- TMPRSS11F (transmembrane serine protease 11F)
- TMPRSS11E (transmembrane serine protease 11E)
- ZNF185 (zinc finger protein 185 with LIM domain)
- DNAH7 (dynein axonemal heavy chain 7)
- EVPL (envoplakin)
- SPRY3 (sprouty RTK signaling antagonist 3)
- SCEL (sciellin)
- GRPEL2 (GrpE like 2, mitochondrial)
- GCNT7 (glucosaminyl (N-acetyl) transferase family member 7)
- RELCH (RAB11 binding and LisH domain, coiled-coil and HEAT repeat containing)
- TMEM40 (transmembrane protein 40)
- CAPN14 (calpain 14)
- EPS8L1 (EPS8 signaling adaptor L1)
- MUC22 (mucin 22)
- MAP3K9 (mitogen-activated protein kinase kinase kinase 9)
- VSIG10L (V-set and immunoglobulin domain containing 10 like)
- ZNF518A (zinc finger protein 518A)
- RNASE7 (ribonuclease A family member 7)
- NCCRP1 (NCCRP1, F-box associated domain containing)
- TAS2R13 (taste 2 receptor member 13)
- PHACTR4 (phosphatase and actin regulator 4)
- RNF223 (ring finger protein 223)
- A2ML1 (alpha-2-macroglobulin like 1)
- SERPINB2 (serpin family B member 2)
- CRCT1 (cysteine rich C-terminal 1)
- MAB21L4 (mab-21 like 4)
- TMPRSS11B (transmembrane serine protease 11B)
- MAB21L3 (mab-21 like 3)
- PHACTR2 (phosphatase and actin regulator 2)
- SLURP1 (secreted LY6/PLAUR domain containing 1)
- CNFN (cornifelin)
- KRT13 (keratin 13)
- TAS2R50 (taste 2 receptor member 50)
- CSTB (cystatin B)
- KRT78 (keratin 78)
- ACER1 (alkaline ceramidase 1)
- TMEM154 (transmembrane protein 154)
- ZDHHC13 (zDHHC palmitoyltransferase 13)
- SPINK7 (serine peptidase inhibitor Kazal type 7)
- CIMAP2 (ciliary microtubule associated protein 2)
- CSTA (cystatin A)
- TAS2R30 (taste 2 receptor member 30)
- TVP23C (trans-golgi network vesicle protein 23 homolog C)
- DENND2C (DENN domain containing 2C)
- CYSRT1 (cysteine rich tail 1)
- WDR74 (WD repeat domain 74)
- PITX1 (paired like homeodomain 1)
- RHCG (Rh family C glycoprotein)
- GBP6 (guanylate binding protein family member 6)
- C6orf132 (chromosome 6 open reading frame 132)
- TCP11L2 (t-complex 11 like 2)
- ENDOU (endonuclease, poly(U) specific)
- MECOM (MDS1 and EVI1 complex locus)
- CFAP54 (cilia and flagella associated protein 54)
- EMP1 (epithelial membrane protein 1)
- GOLGA6L9 (golgin A6 family like 9)
- SPMIP2 (sperm microtubule inner protein 2)
- GDAP2 (ganglioside induced differentiation associated protein 2)
- FAM25A (family with sequence similarity 25 member A)
- VPS13A (vacuolar protein sorting 13 homolog A)
- IL36A (interleukin 36 alpha)
- KRT4 (keratin 4)
- PGLYRP3 (peptidoglycan recognition protein 3)
- SPRR3 (small proline rich protein 3)
- USP53 (ubiquitin specific peptidase 53)
- EXPH5 (exophilin 5)
- LIN7C (lin-7 cell polarity scaffold C)
- TGM1 (transglutaminase 1)
- RNF222 (ring finger protein 222)
- CRNN (cornulin)
- MAL (mal, T cell differentiation protein (MAL blood group))
- ZDHHC21 (zDHHC palmitoyltransferase 21)
- DGKH (diacylglycerol kinase eta)
- SLC9C1 (solute carrier family 9 member C1)
- ALOX12 (arachidonate 12-lipoxygenase, 12S type)
- TGM3 (transglutaminase 3)
- FSIP2 (fibrous sheath interacting protein 2)
- CXCR2 (C-X-C motif chemokine receptor 2)
- ANKRD31 (ankyrin repeat domain 31)
- TMOD3 (tropomodulin 3)
- SPINK5 (serine peptidase inhibitor Kazal type 5)
- TEX50 (testis expressed 50)
- IL1RN (interleukin 1 receptor antagonist)
- TTC22 (tetratricopeptide repeat domain 22)
- CFAP47 (cilia and flagella associated protein 47)
- YOD1 (YOD1 deubiquitinase)
- ARK2N (arkadia (RNF111) N-terminal like PKA signaling regulator 2N)
- CRYBG2 (crystallin beta-gamma domain containing 2)
- POU5F2 (POU domain class 5, transcription factor 2)
- LCOR (ligand dependent nuclear receptor corepressor)
- PRSS27 (serine protease 27)
- PPL (periplakin)
- RNF225 (ring finger protein 225)
- MUC21 (mucin 21, cell surface associated)
- KLK13 (kallikrein related peptidase 13)
- RAET1E (retinoic acid early transcript 1E)
- USP6NL (USP6 N-terminal like)
- FAM135A (family with sequence similarity 135 member A)
- ZNF460 (zinc finger protein 460)
- MXD1 (MAX dimerization protein 1)
